Organism: Homo sapiens
Source: MSigDB 2026.2.Hs, Human Phenotype Ontology

Members (50):
AASS ABCD1 ACSF3 ACTA1 ALG2 ANAPC1 ASPA ASXL3 BSND CARS2 CLCNKA CLCNKB COL4A5 COL4A6 COX18 DAND5 DHRS3 DNM1L DPM2 EPM2A FOXP3 GLI2 GNB2 GRIN1 HECW2
KCNK9 KNSTRN MAGEL2 MFF MOGS MPDU1 MYL1 NACC1 NHLRC1 NONO NSD1 PACS1 PIK3CD PLP1 PSAT1 PTCD3 RBMX RECQL4 SIM1 SLC35A2 SRCAP VPS50 WAC WSB2 ZNF699

Set: HP_NASOGASTRIC_TUBE_FEEDING
Nasogastric tube feeding. The condition of inability to eat normally treated by placement of a thin tube through the nose into the stomach that is then used to carry food. [PMID:25874832]
Exact source: HP:0040288
